Organism: Drosophila melanogaster
Source: Alliance of Genome Resources curated wild-type expression

Genes expressed here (2):
- Hug (Hugin): (adult stage, in situ reporter) PMID:28669757; (adult stage, in situ reporter) PMID:16122349
- sNPF (short neuropeptide F precursor): (adult stage, immunohistochemistry) PMID:23760890

Structure: adult Hugin neuron
Adult neuron that expresses Hugin. These neurons have their cell bodies in the subesophageal zone and collectively project to the ring gland, protocerebrum and ventral nerve cord (Melcher and Pankratz, 2005).
Identifier: FBbt:00110924
Synonyms: adult hugin cell
Parent terms: is a subesophageal zone neuron; is a adult peptidergic neuron; is a adult CNS neuron; is a Hugin neuron
